Organism: Macaca mulatta
Source: Gene Ontology annotations
Aspect: biological process
Evidence codes: IBA biological aspect of ancestor; IEA electronic annotation

Genes annotated directly (2):
- RHOBTB3 (Rho related BTB domain containing 3): involved in, IBA
- SPOPL (speckle type BTB/POZ protein like): involved in, IBA

Genes annotated directly: involved in, IEA (4):
CLN3, GSAP, PARL, TRAF3

Further genes annotated to more specific terms (82):
NRDC SPINK14 GAS1 GSN CYFIP2 TIMP3 GSK3B F12 MELTF THBS1 SERPINE2 PRSS37 TIMP2 F2 OGT TNFRSF1B PTPN3 SERPINE1 CCBE1 CST3 ADAM8 IL10 TSPAN17 ZNF346 FADD
NLRP7 TMEM98 CDK5 SNX9 SUFU ASPH RNF139 TBC1D10A ASTL TSPAN15 ANXA2 SPINK7 IST1 HPN CSTB CASP8 TNF PLAT TNP2 TIMP1 CLN6 HDAC2 LRRK2 AKT1 CHAC1
PLGRKT TRIM32 STUB1 APOE BAD HDAC6 NKD2 ADRA2A SPINK9 IFNG TIMP4 NR1H3 SPINK6 IL1B CTSZ RHBDD1 NLRC4 CAPN3 PERP TSPAN5 KNG1 PACSIN3 SNX33 CSTA VTN
MYH9 SPINLW1 CLEC3B BAG6 SERPINF2 TM4SF20 UBXN2A

GO term: regulation of proteolysis
Any process that modulates the frequency, rate or extent of the hydrolysis of a peptide bond or bonds within a protein.
Identifier: GO:0030162
Synonyms: regulation of peptidolysis
Parent terms: is a regulation of protein metabolic process
Regulates: regulates proteolysis
Child terms with annotated genes: negative regulation of proteolysis (35); positive regulation of proteolysis (42); regulation of membrane protein ectodomain proteolysis (20); regulation of peptidase activity (2); regulation of protein processing (29)
